cellular oxidant detoxification
Gallus gallus, Gene Ontology annotations

Any process carried out at the cellular level that reduces or removes the toxicity superoxide radicals or hydrogen peroxide.

Identifier: GO:0098869
Parent terms: is a cellular detoxification
Child terms with annotated genes: removal of superoxide radicals (12); cellular detoxification of hydrogen peroxide (1)
Aspect: biological process
Evidence codes: IEA electronic annotation; ISS sequence or structural similarity

Genes annotated directly (1):
- SELENOT (selenoprotein T): involved in, ISS

Genes annotated directly: involved in, IEA (39):
- MGST3 (microsomal glutathione S-transferase 3)
- GPX1 (glutathione peroxidase 1)
- MGST1 (microsomal glutathione S-transferase 1)
- TPO (thyroid peroxidase)
- GSTA3 (glutathione S-transferase alpha 3)
- UBIAD1 (UbiA prenyltransferase domain containing 1)
- PXDN (peroxidasin)
- GSR (glutathione-disulfide reductase)
- PRDX6 (peroxiredoxin 6)
- LTC4S (leukotriene C4 synthase)
- GPX2 (glutathione peroxidase 2)
- PTGS1 (prostaglandin-endoperoxide synthase 1 (prostaglandin G/H synthase and cyclooxygenase))
- GPX8 (glutathione peroxidase 8 (putative))
- PRXL2A (peroxiredoxin like 2A)
- MGST2 (microsomal glutathione S-transferase 2)
- TP53INP1 (tumor protein p53 inducible nuclear protein 1)
- GSTK1 (glutathione S-transferase kappa 1)
- PRDX3 (peroxiredoxin 3)
- GPX3 (glutathione peroxidase 3)
- PTGS2 (prostaglandin-endoperoxide synthase 2)
- TXNRD3 (thioredoxin reductase 3)
- TXNRD1 (thioredoxin reductase 1)
- SRXN1 (sulfiredoxin 1)
- CLIC2 (chloride intracellular channel 2)
- EPX (eosinophil peroxidase)
- LPO (lactoperoxidase)
- GPX4 (glutathione peroxidase 4)
- GSTO2 (glutathione S-transferase omega 2)
- TXNRD2 (thioredoxin reductase 2)
- NXN (nucleoredoxin)
- FABP1 (fatty acid binding protein 1)
- GPX7 (glutathione peroxidase 7)
- DUOX1 (dual oxidase 1)
- HEPH (hephaestin)
- PRDX4 (peroxiredoxin 4)
- SESN2 (sestrin 2)
- SESN1 (sestrin 1)
- PCMTD2 (protein-L-isoaspartate (D-aspartate) O-methyltransferase domain containing 2)
- CP (ceruloplasmin)

Further genes annotated to more specific terms (13):
- APOA4 (apolipoprotein A4)
- CAT (catalase)
- CCS (copper chaperone for superoxide dismutase)
- CYGB (cytoglobin)
- GBE (globin E)
- MB (myoglobin)
- NOS3 (nitric oxide synthase 3)
- NQO1 (NAD(P)H quinone dehydrogenase 1)
- PARK7 (Parkinsonism associated deglycase)
- PRDX1 (peroxiredoxin 1)
- SOD1 (superoxide dismutase 1, soluble)
- SOD2 (superoxide dismutase 2, mitochondrial)
- SOD3 (superoxide dismutase 3, extracellular)
